# establishment of apical/basal cell polarity

Organism: Homo sapiens
Source: miEAA, miRPathDB GO Biological process mature

microRNAs (7):
- hsa-miR-133b
- hsa-miR-133a-3p
- hsa-miR-133a-5p
- hsa-miR-200b-3p
- hsa-miR-185-5p
- hsa-miR-200c-3p
- hsa-miR-92a-2-5p
